Therapeutic Target Database, clinical trial target

Drugs by highest clinical status
Phase 3: ABC294640 (modulator)
Investigative: (R)-2-amino-4-hydroxy-N-(4-octylphenyl)butanamide (inhibitor); (S)-2-amino-6-hydroxy-N-(4-octylphenyl)hexanamide (inhibitor); (R)-2-amino-3-(4-octylphenylamino)propan-1-ol (inhibitor); ROMe (inhibitor); DIMETHYLSPINGOSINE (inhibitor); (S)-2-amino-4-hydroxy-N-(4-octylphenyl)butanamide (inhibitor)

Function: Acts on D-erythro-dihydrosphingosine, D-erythro-sphingosine and L-threo-dihydrosphingosine. Binds phosphoinositides. Catalyzes the phosphorylation of sphingosine to form sphingosine 1-phosphate (SPP), a lipid mediator with both intra- and extracellular functions.
EC number: EC 2.7.1.91
Class: Kinase
Synonyms: SPK 2; SK 2
Gene: SPHK2
Target: Sphingosine kinase 2 (SPHK2)
